# TG(15:0/20:5(5Z,8Z,11Z,14Z,17Z)/18:3(9Z,12Z,15Z))

Organism: Homo sapiens
Source: Harmonizome dataset HMDB Metabolites of Enzymes
Set type: metabolite
Association: protein-metabolite associations by manual literature curation
Measurement: association by literature curation

Genes (34):
APOA1 CES1 LIPA LIPC PNPLA3 DGAT2 PNPLA4 MGLL LPL APOB PNLIPRP1 APOE PNLIPRP2 APOA5 CPT1A CD36 DGAT1 CPT1B CEL CPT2 PNLIP MOGAT3 MOGAT1 PLB1 CETP
SLC27A1 MTTP APOA4 LIPF LIPE APOC3 LIPG MOGAT2 P4HB

Link: http://www.hmdb.ca/metabolites/HMDB43736
